cortical granule exocytosis (GO:0060471)
Mus musculus, miEAA, GO Annotations indirect mature

microRNAs (3):
mmu-miR-124-3p, mmu-miR-19b-3p, mmu-miR-30e-5p
